Organism: Homo sapiens
Source: miEAA, GO Annotations indirect mature

microRNAs (602):
hsa-let-7a-5p, hsa-let-7b-5p, hsa-let-7c-3p, hsa-let-7c-5p, hsa-let-7d-5p, hsa-let-7e-5p, hsa-let-7f-5p, hsa-let-7g-5p, hsa-let-7i-5p, hsa-miR-1-3p, hsa-miR-101-3p, hsa-miR-103a-3p, hsa-miR-106a-3p, hsa-miR-106a-5p, hsa-miR-106b-5p, hsa-miR-107, hsa-miR-10a-5p, hsa-miR-10b-5p, hsa-miR-1178-5p, hsa-miR-1182, hsa-miR-1185-5p, hsa-miR-1224-3p, hsa-miR-1224-5p, hsa-miR-1225-5p, hsa-miR-1227-3p,
hsa-miR-124-3p, hsa-miR-1245a, hsa-miR-1249-3p, hsa-miR-1249-5p, hsa-miR-1251-3p, hsa-miR-1253, hsa-miR-1257, hsa-miR-125a-5p, hsa-miR-125b-5p, hsa-miR-126-5p, hsa-miR-1264, hsa-miR-1277-5p, hsa-miR-1283, hsa-miR-1285-3p, hsa-miR-1288-5p, hsa-miR-129-5p, hsa-miR-1294, hsa-miR-1297, hsa-miR-1303, hsa-miR-1304-3p, hsa-miR-1304-5p, hsa-miR-1307-3p, hsa-miR-130a-3p, hsa-miR-130a-5p, hsa-miR-130b-3p,
hsa-miR-130b-5p, hsa-miR-1324, hsa-miR-140-3p, hsa-miR-1468-3p, hsa-miR-146a-3p, hsa-miR-146a-5p, hsa-miR-146b-5p, hsa-miR-148b-5p, hsa-miR-149-3p, hsa-miR-149-5p, hsa-miR-150-3p, hsa-miR-153-5p, hsa-miR-155-3p, hsa-miR-155-5p, hsa-miR-15a-5p, hsa-miR-15b-5p, hsa-miR-16-5p, hsa-miR-17-5p, hsa-miR-181a-5p, hsa-miR-181b-2-3p, hsa-miR-181b-3p, hsa-miR-181b-5p, hsa-miR-181c-5p, hsa-miR-181d-5p, hsa-miR-1827,
hsa-miR-185-3p, hsa-miR-186-3p, hsa-miR-186-5p, hsa-miR-187-5p, hsa-miR-188-5p, hsa-miR-190a-3p, hsa-miR-192-5p, hsa-miR-193a-3p, hsa-miR-193a-5p, hsa-miR-193b-3p, hsa-miR-193b-5p, hsa-miR-195-5p, hsa-miR-197-3p, hsa-miR-198, hsa-miR-199a-3p, hsa-miR-199a-5p, hsa-miR-199b-5p, hsa-miR-19a-3p, hsa-miR-19b-3p, hsa-miR-202-3p, hsa-miR-202-5p, hsa-miR-203a-3p, hsa-miR-208a-5p, hsa-miR-208b-5p, hsa-miR-20a-5p,
hsa-miR-20b-5p, hsa-miR-21-5p, hsa-miR-210-3p, hsa-miR-2115-5p, hsa-miR-214-3p, hsa-miR-215-5p, hsa-miR-216a-5p, hsa-miR-216b-3p, hsa-miR-218-2-3p, hsa-miR-223-5p, hsa-miR-224-3p, hsa-miR-23a-3p, hsa-miR-23b-3p, hsa-miR-23c, hsa-miR-24-1-5p, hsa-miR-24-2-5p, hsa-miR-25-3p, hsa-miR-2681-5p, hsa-miR-26a-5p, hsa-miR-26b-5p, hsa-miR-297, hsa-miR-29a-5p, hsa-miR-301a-3p, hsa-miR-301a-5p, hsa-miR-301b-3p,
hsa-miR-301b-5p, hsa-miR-302b-5p, hsa-miR-302d-5p, hsa-miR-30a-5p, hsa-miR-30b-5p, hsa-miR-30c-5p, hsa-miR-30d-5p, hsa-miR-30e-5p, hsa-miR-3115, hsa-miR-3116, hsa-miR-3121-5p, hsa-miR-3126-5p, hsa-miR-3133, hsa-miR-3135b, hsa-miR-3152-3p, hsa-miR-3153, hsa-miR-3157-5p, hsa-miR-3162-3p, hsa-miR-3163, hsa-miR-3168, hsa-miR-3179, hsa-miR-3184-3p, hsa-miR-3185, hsa-miR-3187-3p, hsa-miR-3187-5p,
hsa-miR-3190-5p, hsa-miR-3191-5p, hsa-miR-3194-5p, hsa-miR-32-5p, hsa-miR-3202, hsa-miR-335-5p, hsa-miR-337-3p, hsa-miR-33a-3p, hsa-miR-33a-5p, hsa-miR-33b-5p, hsa-miR-340-3p, hsa-miR-340-5p, hsa-miR-342-3p, hsa-miR-342-5p, hsa-miR-345-3p, hsa-miR-346, hsa-miR-34a-5p, hsa-miR-3605-5p, hsa-miR-3611, hsa-miR-3612, hsa-miR-3613-3p, hsa-miR-3616-5p, hsa-miR-3617-5p, hsa-miR-3620-3p, hsa-miR-363-3p,
hsa-miR-3646, hsa-miR-3652, hsa-miR-3658, hsa-miR-3662, hsa-miR-3663-5p, hsa-miR-3664-5p, hsa-miR-3666, hsa-miR-367-3p, hsa-miR-3672, hsa-miR-3674, hsa-miR-3675-3p, hsa-miR-3675-5p, hsa-miR-3679-5p, hsa-miR-3680-3p, hsa-miR-3685, hsa-miR-370-3p, hsa-miR-371a-5p, hsa-miR-371b-5p, hsa-miR-372-5p, hsa-miR-373-5p, hsa-miR-374b-3p, hsa-miR-374c-5p, hsa-miR-378a-5p, hsa-miR-383-3p, hsa-miR-383-5p,
hsa-miR-384, hsa-miR-3908, hsa-miR-3915, hsa-miR-3920, hsa-miR-3921, hsa-miR-3925-3p, hsa-miR-3926, hsa-miR-3978, hsa-miR-410-3p, hsa-miR-421, hsa-miR-424-5p, hsa-miR-425-3p, hsa-miR-425-5p, hsa-miR-4262, hsa-miR-4265, hsa-miR-4269, hsa-miR-4272, hsa-miR-4279, hsa-miR-4280, hsa-miR-4282, hsa-miR-4283, hsa-miR-4284, hsa-miR-4295, hsa-miR-4296, hsa-miR-4304,
hsa-miR-4305, hsa-miR-431-5p, hsa-miR-4310, hsa-miR-4314, hsa-miR-4319, hsa-miR-4322, hsa-miR-4325, hsa-miR-433-3p, hsa-miR-433-5p, hsa-miR-4420, hsa-miR-4423-5p, hsa-miR-4427, hsa-miR-4430, hsa-miR-4433a-3p, hsa-miR-4435, hsa-miR-4438, hsa-miR-4440, hsa-miR-4452, hsa-miR-4458, hsa-miR-4465, hsa-miR-4468, hsa-miR-4476, hsa-miR-448, hsa-miR-4480, hsa-miR-4489,
hsa-miR-4495, hsa-miR-4496, hsa-miR-4500, hsa-miR-450b-5p, hsa-miR-4512, hsa-miR-4514, hsa-miR-4517, hsa-miR-4522, hsa-miR-4524a-5p, hsa-miR-4524b-5p, hsa-miR-4529-5p, hsa-miR-454-3p, hsa-miR-455-3p, hsa-miR-455-5p, hsa-miR-4635, hsa-miR-4641, hsa-miR-4645-5p, hsa-miR-4651, hsa-miR-4652-3p, hsa-miR-4653-5p, hsa-miR-4656, hsa-miR-4659a-3p, hsa-miR-4659b-3p, hsa-miR-4662a-5p, hsa-miR-4664-5p,
hsa-miR-4667-3p, hsa-miR-4668-5p, hsa-miR-4670-3p, hsa-miR-4672, hsa-miR-4673, hsa-miR-4676-5p, hsa-miR-4680-3p, hsa-miR-4684-5p, hsa-miR-4688, hsa-miR-4689, hsa-miR-4691-3p, hsa-miR-4692, hsa-miR-4694-3p, hsa-miR-4695-5p, hsa-miR-4698, hsa-miR-4703-3p, hsa-miR-4704-3p, hsa-miR-4709-3p, hsa-miR-4710, hsa-miR-4717-3p, hsa-miR-4722-5p, hsa-miR-4728-5p, hsa-miR-4732-3p, hsa-miR-4738-3p, hsa-miR-4742-3p,
hsa-miR-4742-5p, hsa-miR-4743-3p, hsa-miR-4747-5p, hsa-miR-4755-3p, hsa-miR-4766-3p, hsa-miR-4766-5p, hsa-miR-4768-5p, hsa-miR-4772-3p, hsa-miR-4775, hsa-miR-4777-5p, hsa-miR-4781-3p, hsa-miR-4786-5p, hsa-miR-4795-3p, hsa-miR-4797-5p, hsa-miR-4802-3p, hsa-miR-4803, hsa-miR-483-3p, hsa-miR-483-5p, hsa-miR-492, hsa-miR-496, hsa-miR-497-3p, hsa-miR-497-5p, hsa-miR-4999-3p, hsa-miR-501-5p, hsa-miR-5011-3p,
hsa-miR-5011-5p, hsa-miR-503-5p, hsa-miR-504-5p, hsa-miR-505-3p, hsa-miR-505-5p, hsa-miR-507, hsa-miR-508-5p, hsa-miR-5093, hsa-miR-511-3p, hsa-miR-513c-5p, hsa-miR-514b-5p, hsa-miR-515-5p, hsa-miR-516a-3p, hsa-miR-516b-3p, hsa-miR-5186, hsa-miR-5187-3p, hsa-miR-5189-5p, hsa-miR-518d-5p, hsa-miR-518e-5p, hsa-miR-518f-5p, hsa-miR-5196-5p, hsa-miR-519a-3p, hsa-miR-519a-5p, hsa-miR-519b-3p, hsa-miR-519b-5p,
hsa-miR-519c-3p, hsa-miR-519c-5p, hsa-miR-519d-3p, hsa-miR-519e-5p, hsa-miR-520c-5p, hsa-miR-520f-5p, hsa-miR-522-3p, hsa-miR-522-5p, hsa-miR-523-5p, hsa-miR-526a-5p, hsa-miR-526b-3p, hsa-miR-526b-5p, hsa-miR-542-3p, hsa-miR-543, hsa-miR-545-3p, hsa-miR-548a-3p, hsa-miR-548a-5p, hsa-miR-548ab, hsa-miR-548ac, hsa-miR-548ad-5p, hsa-miR-548ae-3p, hsa-miR-548ae-5p, hsa-miR-548ah-3p, hsa-miR-548aj-3p, hsa-miR-548aj-5p,
hsa-miR-548ak, hsa-miR-548am-3p, hsa-miR-548am-5p, hsa-miR-548ap-5p, hsa-miR-548aq-3p, hsa-miR-548aq-5p, hsa-miR-548ar-3p, hsa-miR-548ar-5p, hsa-miR-548as-3p, hsa-miR-548as-5p, hsa-miR-548at-5p, hsa-miR-548au-5p, hsa-miR-548av-3p, hsa-miR-548aw, hsa-miR-548ay-5p, hsa-miR-548az-3p, hsa-miR-548az-5p, hsa-miR-548b-5p, hsa-miR-548bb-3p, hsa-miR-548bb-5p, hsa-miR-548c-3p, hsa-miR-548c-5p, hsa-miR-548d-3p, hsa-miR-548d-5p, hsa-miR-548e-3p,
hsa-miR-548f-3p, hsa-miR-548f-5p, hsa-miR-548g-3p, hsa-miR-548g-5p, hsa-miR-548h-3p, hsa-miR-548h-5p, hsa-miR-548i, hsa-miR-548j-3p, hsa-miR-548j-5p, hsa-miR-548l, hsa-miR-548n, hsa-miR-548o-5p, hsa-miR-548p, hsa-miR-548s, hsa-miR-548t-5p, hsa-miR-548u, hsa-miR-548w, hsa-miR-548x-3p, hsa-miR-548x-5p, hsa-miR-548y, hsa-miR-548z, hsa-miR-553, hsa-miR-555, hsa-miR-557, hsa-miR-5571-5p,
hsa-miR-5579-5p, hsa-miR-5582-3p, hsa-miR-5582-5p, hsa-miR-5583-3p, hsa-miR-5584-3p, hsa-miR-5584-5p, hsa-miR-5585-5p, hsa-miR-5586-3p, hsa-miR-5589-3p, hsa-miR-559, hsa-miR-567, hsa-miR-5680, hsa-miR-5681a, hsa-miR-5683, hsa-miR-5690, hsa-miR-5692a, hsa-miR-5693, hsa-miR-573, hsa-miR-574-5p, hsa-miR-575, hsa-miR-580-5p, hsa-miR-583, hsa-miR-584-5p, hsa-miR-586, hsa-miR-587,
hsa-miR-588, hsa-miR-590-3p, hsa-miR-596, hsa-miR-6072, hsa-miR-6077, hsa-miR-6079, hsa-miR-608, hsa-miR-612, hsa-miR-6131, hsa-miR-616-5p, hsa-miR-624-3p, hsa-miR-627-3p, hsa-miR-629-3p, hsa-miR-630, hsa-miR-634, hsa-miR-640, hsa-miR-641, hsa-miR-646, hsa-miR-6499-3p, hsa-miR-650, hsa-miR-6501-5p, hsa-miR-6504-3p, hsa-miR-6507-5p, hsa-miR-6508-5p, hsa-miR-651-5p,
hsa-miR-6510-3p, hsa-miR-6512-3p, hsa-miR-6513-3p, hsa-miR-6516-3p, hsa-miR-6516-5p, hsa-miR-653-3p, hsa-miR-655-3p, hsa-miR-661, hsa-miR-664a-3p, hsa-miR-668-3p, hsa-miR-670-3p, hsa-miR-670-5p, hsa-miR-671-5p, hsa-miR-6715b-3p, hsa-miR-6715b-5p, hsa-miR-6717-5p, hsa-miR-6720-5p, hsa-miR-6721-5p, hsa-miR-6726-3p, hsa-miR-6732-3p, hsa-miR-6733-5p, hsa-miR-6737-5p, hsa-miR-6739-5p, hsa-miR-6740-3p, hsa-miR-6741-3p,
hsa-miR-6746-5p, hsa-miR-6747-5p, hsa-miR-6748-5p, hsa-miR-6750-5p, hsa-miR-6757-3p, hsa-miR-6759-5p, hsa-miR-6768-5p, hsa-miR-6771-5p, hsa-miR-6776-3p, hsa-miR-6776-5p, hsa-miR-6785-5p, hsa-miR-6790-3p, hsa-miR-6793-5p, hsa-miR-6796-5p, hsa-miR-6797-5p, hsa-miR-6802-3p, hsa-miR-6807-5p, hsa-miR-6808-5p, hsa-miR-6809-3p, hsa-miR-6812-5p, hsa-miR-6817-3p, hsa-miR-6819-5p, hsa-miR-6821-3p, hsa-miR-6822-5p, hsa-miR-6825-5p,
hsa-miR-6828-5p, hsa-miR-6832-5p, hsa-miR-6833-3p, hsa-miR-6837-3p, hsa-miR-6838-5p, hsa-miR-6843-3p, hsa-miR-6848-3p, hsa-miR-6849-3p, hsa-miR-6858-3p, hsa-miR-6858-5p, hsa-miR-6860, hsa-miR-6861-5p, hsa-miR-6864-3p, hsa-miR-6865-3p, hsa-miR-6866-3p, hsa-miR-6867-5p, hsa-miR-6869-5p, hsa-miR-6871-5p, hsa-miR-6872-3p, hsa-miR-6874-3p, hsa-miR-6875-3p, hsa-miR-6875-5p, hsa-miR-6876-5p, hsa-miR-6883-5p, hsa-miR-6890-3p,
hsa-miR-6890-5p, hsa-miR-6891-3p, hsa-miR-6892-5p, hsa-miR-6893-3p, hsa-miR-6893-5p, hsa-miR-7-5p, hsa-miR-7108-3p, hsa-miR-7151-3p, hsa-miR-7153-3p, hsa-miR-7154-5p, hsa-miR-7157-5p, hsa-miR-7159-5p, hsa-miR-7161-5p, hsa-miR-7162-5p, hsa-miR-744-3p, hsa-miR-758-5p, hsa-miR-759, hsa-miR-766-3p, hsa-miR-7703, hsa-miR-7705, hsa-miR-7844-5p, hsa-miR-7854-3p, hsa-miR-7977, hsa-miR-8053, hsa-miR-8060,
hsa-miR-8064, hsa-miR-8065, hsa-miR-8066, hsa-miR-8067, hsa-miR-8079, hsa-miR-8081, hsa-miR-8087, hsa-miR-8485, hsa-miR-873-3p, hsa-miR-877-5p, hsa-miR-888-5p, hsa-miR-889-3p, hsa-miR-891a-3p, hsa-miR-892b, hsa-miR-922, hsa-miR-92a-1-5p, hsa-miR-92a-3p, hsa-miR-92b-3p, hsa-miR-93-5p, hsa-miR-939-3p, hsa-miR-940, hsa-miR-942-5p, hsa-miR-95-5p, hsa-miR-9500, hsa-miR-96-3p,
hsa-miR-98-5p, hsa-miR-99a-5p

microRNA set: positive regulation of NLRP3 inflammasome complex assembly (GO:1900227)
